Organism: Homo sapiens
Source: Harmonizome dataset GO Biological Process Annotations 2023
Set type: biological process
Association: gene-biological process associations from curated gene annotations
Measurement: association by literature curation

Genes (41):
CREB1, GAL, DGKQ, PDE2A, GUCY1A2, HTR2C, AKAP6, DEFB1, PDE7A, EPHA5, PRSS8, RAPGEF2, GUCY1A1, GLP1R, CD36, AHR, SERPINB8, PDE7B, PDE4D, IRAG1, NPPB, APOE, CGAS, ADGRG6, GUCY1B1,
MAPK7, HTR2B, ADCY1, RAPGEF3, PDE3A, PDE9A, ADCYAP1, SOX9, AQP1, GHRHR, KSR1, NUDT4, NPPA, ATF1, ADCY2, GUCY1B2

Gene set: cyclic-nucleotide-mediated signaling
Any intracellular signal transduction in which the signal is passed on within the cell via a cyclic nucleotide. Includes production or release of the cyclic nucleotide, and downstream effectors that further transmit the signal within the cell. (Gene Ontology, GO_0019935)
Link: http://amigo.geneontology.org/amigo/term/GO_0019935
